Disease: Heterotopic Ossification
Species: Homo sapiens
Database: DisGeNET, all sources
UMLS: C0029396
Class: Pathologic Function

Score 0.3 or more (2):
GNAS, CBFB

Score 0.1 to 0.3 (5):
- RUNX2 (RUNX family transcription factor 2)
- SMAD4 (SMAD family member 4)
- BRCA2 (BRCA2 DNA repair associated)
- NT5E (5'-nucleotidase ecto)
- FAM111B (FAM111 trypsin like peptidase B)

Score below 0.1, mostly text-mined (1):
FRZB
